# COPII vesicle coat assembly

Organism: Bos taurus
Source: Gene Ontology annotations
Aspect: biological process
Evidence codes: IBA biological aspect of ancestor; IEA electronic annotation; ISS sequence or structural similarity

The addition of COPII proteins and adaptor proteins to ER membranes during the formation of transport vesicles, forming a vesicle coat.

Genes annotated directly (4):
- SAR1A (secretion associated Ras related GTPase 1A): involved in, ISS; IEA
- KLHL12 (kelch like family member 12): involved in, ISS; IBA
- SAR1B (secretion associated Ras related GTPase 1B): involved in, ISS; IEA
- MIA3 (MIA SH3 domain ER export factor 3): involved in, IEA; ISS

Genes annotated directly: involved in, IEA (7):
PREB, PEF1, LRRK2, MAPK15, CUL3, SEC16A, TFG

Identifier: GO:0048208
Synonyms: COPII coating of ER-derived vesicle; COPII vesicle coat formation; COPII vesicle coating
Parent terms: is a vesicle coat assembly; is a protein-containing complex assembly; part of COPII-coated vesicle budding
